Organism: Arabidopsis thaliana
Source: Gene Ontology annotations
Aspect: cellular component
Evidence codes: IBA biological aspect of ancestor; IDA direct assay; IEA electronic annotation; IPI physical interaction; ISS sequence or structural similarity

Genes annotated directly (6):
- EIF3E: part of, IPI with EIF3C PMID:11029466; IEA
- EIF3A: part of, IEA; ISS PMID:11042177
- EIF3G2: part of, IEA; ISS PMID:11042177
- EIF3K: part of, IEA; IBA; ISS PMID:11042177
- EIF3G1: part of, IDA PMID:11042177; IEA
- TIF3B1: part of, IEA; IBA; ISS PMID:11042177

Genes annotated directly: part of, IEA; IBA (9):
AT5G15610, AT1G66070, AT5G25757, EIF3C, AT5G44320, AT5G25754, AT4G20980, TIF3C2, TIF3H1

Genes annotated directly: part of, IEA (7):
- TRIP-1 (TGF-beta receptor interacting protein 1)
- AT3G02200 (Proteasome component (PCI) domain protein)
- AT1G49015 (DPP6 N-terminal domain-like protein)
- EIF2
- AT2G46290 (Transducin/WD40 repeat-like superfamily protein)
- AT5G37475
- EIF3B-2

GO term: eukaryotic translation initiation factor 3 complex
A complex of several polypeptides that plays at least two important roles in protein synthesis: First, eIF3 binds to the 40S ribosome and facilitates loading of the Met-tRNA/eIF2.GTP ternary complex to form the 43S preinitiation complex. Subsequently, eIF3 apparently assists eIF4 in recruiting mRNAs to the 43S complex. The eIF3 complex contains five conserved core subunits, and may contain several additional proteins; the non-core subunits are thought to mediate association of the complex with specific sets of mRNAs.
Identifier: GO:0005852
Synonyms: eIF-3; eIF3
Parent terms: is a protein-containing complex; part of cytoplasm
Child terms with annotated genes: eukaryotic translation initiation factor 3 complex, eIF3e (2); eukaryotic translation initiation factor 3 complex, eIF3m (6)
